# Angel2

Organism: Mus musculus
Source: miEAA, miRTarBase mature

microRNAs (5):
mmu-miR-128-3p, mmu-miR-129-5p, mmu-miR-150-5p, mmu-miR-5127, mmu-miR-532-3p
